Organism: Rattus norvegicus
Source: Reactome, Enrichment Map gene sets
Note: members projected from human orthologs

Genes (29):
- ENSRNOG00000066901
- Ncapg2 (non-SMC condensin II complex, subunit G2)
- Ccnb1 (cyclin B1)
- Hist1h2bc
- Ncaph2 (non-SMC condensin II complex, subunit H2)
- H2ac18 (H2A clustered histone 18)
- Hist1h2bo (histone cluster 1 H2B family member O)
- H2ac10 (H2A clustered histone 10)
- ENSRNOG00000062927
- H2bc1 (H2B clustered histone 1)
- Rb1 (RB transcriptional corepressor 1)
- Smc2 (structural maintenance of chromosomes 2)
- Ncapd3 (non-SMC condensin II complex, subunit D3)
- Mcph1 (microcephalin 1)
- H2aj (H2A.J histone)
- Set (Set nuclear proto-oncogene)
- H4c1 (H4 clustered histone 1)
- Cdk1 (cyclin-dependent kinase 1)
- H2ax (H2A.X variant histone)
- H2az2 (H2A.Z variant histone 2)
- H2bc12 (H2B clustered histone 12)
- H2bc27 (H2B clustered histone 27)
- Kmt5a (lysine methyltransferase 5A)
- Plk1 (polo-like kinase 1)
- Hist1h2bq (histone cluster 1 H2B family member Q)
- Phf8 (PHD finger protein 8)
- Smc4 (structural maintenance of chromosomes 4)
- H2ac4 (H2A clustered histone 4)
- H2ab2 (H2A.B variant histone 2)

Pathway: Condensation of Prophase Chromosomes
Identifier: R-RNO-2299718.1
